Organism: Bos taurus
Source: Gene Ontology annotations
Aspect: molecular function
Evidence codes: IEA electronic annotation

Genes annotated directly (2):
- AP1AR: enables, IEA
- RAB38 (RAB38, member RAS oncogene family): enables, IEA

GO term: AP-1 adaptor complex binding
Binding to an AP-1 adaptor complex. The AP-1 adaptor complex is a heterotetrameric AP-type membrane coat adaptor complex that consists of beta1, gamma, mu1 and sigma1 subunits and links clathrin to the membrane surface of a vesicle. In at least humans, the AP-1 complex can be heterogeneric due to the existence of multiple subunit isoforms encoded by different genes (gamma1 and gamma2, mu1A and mu1B, and sigma1A, sigma1B and sigma1C).
Identifier: GO:0035650
Parent terms: is a protein-containing complex binding
